Organism: Homo sapiens
Source: ChEA3 tissue library, adipose
Content: genes co-expressed with the factor in samples of this tissue

Co-expressed genes (300):
FADS6, PLA2G4D, RP11-386I23.1, MYLK3, C4BPB, ZNF670-ZNF695, MTRFR, FBXO15, RP11-586E1.1, RDH16, EPPIN, RP1-76C18.1, POTEC, XRCC2, ZNF814, CCDC30, CTCFL, TSPAN19, TPH2, ADAM32, PDE6A, CCDC122, UGT1A1, SPINK9, GFI1B,
RP11-484L7.2, AGO3, GOLGA8T, NOPCHAP1, RP11-536C10.3, ACSM2B, INO80C, RP11-321E2.2, RP11-124L9.2, RP11-749H20.3, TEX9, CCDC38, SMAD2, MPV17L, RPL21P122, RP11-9J18.1, TMEM78, TCAF2, GADL1, CFAP69, SEC14L6, POTEI, TRIM51, EYS, INTU,
ACSM2A, RP11-160N1.11, SLFN12L, ZSWIM5P1, CT45A7, H3P36, ZNF264, AC008072.1, OPRM1, EFHC1, FCRL5, KCNV1, TTC34, CCDC169, CHP2, LHFPL5, GLB1L3, AC079753.4, SCGB2B2, VPS13B, RP11-15J10.8, SPDYE16, PGBD2, RP11-454F8.2, SHPRH,
ERVW-1, HTN1, SLC30A3, CCDC144A, ODCP, ANXA13, LPP, PTGER4P2, IYD, RP11-328P23.3, SERPINA10, ATP10B, RP11-216M21.1, ADGRF1, REDIC1, REL, LINC01556, FGF13, BAZ2B, SFT2D2, KYNU, SRD5A1, ZNF471, PDZD9, AKAP9,
ANKLE1, SLC60A2, RP11-646I6.3, ZNF347, ALMS1, SPATA6L, OFD1P17, C2orf81, CTD-2554C21.2, ANKRD36B, CCDC125, IQCF3, RP11-455G16.1, CYB5R4, CCDC144BP, AKR1B15, EFCAB5, DDHD1, ASB4, TIGD1, TECRL, ALG11, UNC80, BCAS4, CPLANE1,
TBC1D32, ZNF562, AL023806.1, IGFL2, DRC8, ZNF429, TSEN2, AC141586.5, BRD10, MDM4, CHRM5, FBXW12, SMG1, RP11-157K17.5, RNFT2, EFCAB6, WDPCP, ACSBG1, RPAP2, PGM5P2, FYB2, CCSER1, RP11-203I2.2, IGHVII-20-3, CYP46A1,
GALR1, TNFRSF9, TMPRSS11B, CLLU1, KMT2C, KIAA2012, SIAH3, RP11-188C12.2, KCNA7, HTRA4, SLC6A20, LIN28A, FBXL2, NOS1, SHISA9, CTD-2311M21.2, NRDE2, CYP3A5, HERC2P7, KIF6, UTRN, CFAP251, FAM228B, FBXL20, NFIA,
ZFP42, IGFL4, ODF2L, CSMD3, KIAA0825, CTD-2206N4.4, DPY19L2P2, WTIP, PLEKHA5, PPP5D1P, ASB3, HTR3B, PCDHGA8, SPTLC3, CDH8, FAM186A, PATE4, ANKRD36BP2, FRK, DLEU1, NF1, PCBD2, MLANA, ZSCAN30, TAS2R30,
TEX35, NEDD4, ABI2, ZC3H11D, KCNG4, KCNT1, BDP1, CCDC171, CFAP97D1, KLRD1, CYB5R5, NWD1, MBD5, RP11-10O17.1, MAP3K13, DENND2C, STK33, RPS6KA5, HELZ, ZNF587B, SLC35E3, ZNF91, RP11-169L17.3, CCDC90B, SLC27A5,
LINC02898, TFPI, ZNF440, C4orf17, ZNF713, RLIMP1, KMT2A, RP11-93M12.1, CHD9, SYNE2, CEACAM8, RP11-157L3.11, ASH1L, ZNF493, BPTF, CFL1P1, CLN5, RP11-820K3.3, SPIRE2, DIP2C-AS1, ZNF292, TMEM236, NANOGP1, KCNJ6, GRM6,
SMG1P3, CNKSR3, DNAH7, ANKRD20A19P, RP11-100N21.1, TMPRSS4, ZNF585B, USF3, LRRD1, NBPF9, NPAP1, MAK, RP1-274L7.4, RP11-551L14.4, NCMAP, RBM28, DDX18P5, OR11A1, ZNF407, NFX1, SPAM1, FUT2, LGSN, ZNF667, MCF2L2,
RBM17P2, ZNF470, TRAPPC3L, C12orf60, RP3-499B10.3, DST, HYKK, ADCY2, HOOK3, RP11-231P20.2, RP11-44D5.1, STK3, AC073333.1, HTR1DP1, HSD17B2, POLR2J3, SZT2, BCAS3, POM121L7P, ZNF442, CAPS2, CACNG8, NFAT5, POU5F2, RP11-234B24.5

Transcription factor: RAX2 (retina and anterior neural fold homeobox 2)
